Organism: Macaca mulatta
Source: Gene Ontology annotations
Aspect: molecular function
Evidence codes: IEA electronic annotation; ISS sequence or structural similarity

Genes annotated directly (3):
- ALOX5AP: enables, IEA; ISS
- GPR31 (G protein-coupled receptor 31): enables, IEA
- TMEM175 (transmembrane protein 175): enables, IEA

GO term: arachidonate binding
Binding to arachidonic acid, a straight chain fatty acid with 20 carbon atoms and four double bonds per molecule. Arachidonic acid is the all-Z-(5,8,11,14)-isomer.
Identifier: GO:0050544
Synonyms: arachidonic acid binding
Parent terms: is a icosanoid binding; is a icosatetraenoic acid binding
